GO term: siRNA 3'-end processing
Species: Rattus norvegicus
Database: Gene Ontology annotations
Description: The process of forming the mature 3' end of a siRNA molecule.
Identifier: GO:1990432
Synonyms: siRNA 3' end processing; small interfering RNA 3'-end processing
Parent terms: is a regulatory ncRNA 3'-end processing
Aspect: biological process
Evidence codes: IBA biological aspect of ancestor

Genes annotated directly (2):
- Parn (poly(A)-specific ribonuclease): involved in, IBA
- Pnldc1 (PARN like ribonuclease domain containing exonuclease 1): involved in, IBA
